# lipid biosynthetic process

Organism: Danio rerio
Source: Gene Ontology annotations
Aspect: biological process
Evidence codes: IEA electronic annotation

The chemical reactions and pathways resulting in the formation of lipids, compounds soluble in an organic solvent but not, or sparingly, in an aqueous solvent.

Genes annotated directly: involved in, IEA (15):
- ch25h (cholesterol 25-hydroxylase)
- ch25hl1.1 (cholesterol 25-hydroxylase like 1, tandem duplicate 1)
- ch25hl1.2 (cholesterol 25-hydroxylase like 1, tandem duplicate 2)
- elovl2 (ELOVL fatty acid elongase 2)
- elovl6 (ELOVL fatty acid elongase 6)
- elovl7a (ELOVL fatty acid elongase 7a)
- elovl8b (ELOVL fatty acid elongase 8b)
- far1 (fatty acyl-CoA reductase 1)
- fdft1 (farnesyl-diphosphate farnesyltransferase 1)
- hsd17b12a (hydroxysteroid 17-beta dehydrogenase 12a)
- hsd17b12b (hydroxysteroid 17-beta dehydrogenase 12b)
- hsd17b3 (hydroxysteroid 17-beta dehydrogenase 3)
- msmo1 (methylsterol monooxygenase 1)
- selenoi (selenoprotein I)
- si:dkey-97m3.1 (si:dkey-97m3.1)

Further genes annotated to more specific terms (209):
pgap3, gal3st3, srd5a3, pigb, rdh8b, cers2b, agpat9l, lpcat1, pks1, ptpmt1, pigx, sgms2a, abhd4, uvrag, fasn2, cyp27a2, cyp27a1.1, tmem269, lplb, elovl1b, hacd4, pi4k2a, pik3c2g, kdsr, gal3st2,
pgs1, rpe65a, mogat2, smpd5, dgat2, hdhd5, hmgcra, pip5kl1, inpp4ab, itpka, pip5k1bb, cyp11a1.2, mvda, abhd8a, b4galnt1b, cyp27a1.4, pigv, hacd2, sqleb, st3gal1l, star2, fig4a, st6galnac5b, samd8a, etnk1,
si:rp71-17i16.5, ptges, cept1a, crppa, smpd4, itpkb, acer2, lias, cyp2r1, chpt1, cbr4, si:ch1073-429i10.1, fitm1l, hmgcrb, lpin2, abhd2b, inpp4b, apoa1a, pik3ca, hacd3, scd, efr3bb, olah, pigl, prxl2b,
cers3b, mcat, cers4b, pcyt1bb, ttc7b, gal3st1b, pigo, lipia, asah2, tlcd3ba, pld2, ptdss1b, pgap2, lpl2a, b4galt5, agk, mtmr4, gba1, nus1, acaca, rpe65b, tecrl2a, pip5k1ba, pmt, dgkzb,
st6galnac5a, pld1a, vac14, insig1, fads2, b3gnt5a, gnpat2, hycc1, mtmr3, ndufab1b, tamm41, hsd17b2, ptgs1, idi1, fdxr, inpp4aa, pisd, smpd1, samd8b, cers4a, si:ch1073-145m9.1, pik3c2b, dgki, pigp, dhcr7,
hsd3b1, chka, oxsm, abhd5b, pi4k2b, acsbg2, ptdss2, mppe1, si:dkey-172j4.3, acacb, cers3a, pigm, acsbg1, cyp17a1, aclyb, lpin1b, cers1, pip5k1ab, piga, sptssb, ggps1, pik3c3, gal3st1a, pi4kb, acsf3,
smpd2b, nsdhl, si:ch211-168k14.2, st3gal2, fdx1b, star, pigg, fasn, pik3cb, gpam, lclat1, b3gnt5b, gal3st4, pld1b, dgkza, sdr42e2, acsl5, pi4kaa, abhd2a, scdb, fa2h, sptssa, sdr42e1, rpe65c, hmgcs1,
hsd17b1, cept1b, pik3cg, pigw, ptgis, cyp27a3, slc30a5, dhrsx, pign, acer3, pi4kab, mboat7, ggt5a, degs2, vip, ptdss1a, pik3c2a, lipib, selenol, cers6, smpd2a, itpkcb, tecrb, hacd1, pip5k1ca,
ip6k1, cds1, cyp21a2, gnpat, dgkaa, zgc:158659, gpat3, hmgcll1, zmp:0000001048

Identifier: GO:0008610
Synonyms: lipid anabolism; lipid biosynthesis; lipid formation; lipid synthesis; lipogenesis
Parent terms: is a lipid metabolic process; is a biosynthetic process
Child terms with annotated genes: fatty acid biosynthetic process (41); steroid biosynthetic process (35); isoprenoid biosynthetic process (10); ether lipid biosynthetic process (2); phospholipid biosynthetic process (96); glycolipid biosynthetic process (27); sphingolipid biosynthetic process (40); glycerolipid biosynthetic process (89); neutral lipid biosynthetic process (7); fatty acid derivative biosynthetic process (6)
